Organism: Homo sapiens
Source: ChEA3 tissue library, fibroblast
Content: genes co-expressed with the factor in samples of this tissue

Co-expressed genes (300):
PNMA1, COPE, YIF1B, PIGT, CLTA, CYC1, MPG, HOXB6, RRAGA, PFN1, AKR7A2, PEPD, RTL8C, YWHAQ, ELOVL1, TSSC4, S100A16, GUK1, PRDX5, TBCB, ATP6AP1, SPR, UBB, SCAND1, RHOC,
NCBP2AS2, TPD52L2, NDUFAB1, POLDIP2, PSMB1, DAP, DASS-161H22.6, CAMK1, AHSA1, NDUFA8, TPST2, ATP5F1B, MLF2, CLIC1, FAM32A, DDOST, RAB34, SMPD2, TPRA1, MYDGF, KEAP1, YIF1A, WDR18, CST3, ARF5,
CTSA, EIF5A, ARRDC1, MTCH1, S100A10, GRN, MRPL28, SLC39A3, CNBP, ARFIP2, MRPS26, PSMD10, MUL1, PLK2, ATP6V1G2-DDX39B, STRADB, AC006987.4, PORCN, NAPRT, SLC33A2, LDOC1, IMP3, TNFAIP1, APMAP, CCDC51,
HARS2, MIF, CARD16, IGFBP6, SLC25A39, PRELID1, ABHD16A, ZDHHC16, LYPLA2, RP11-646D13.1, STUB1, MPDU1, SIGMAR1, NDUFS8, TSPO, RNASET2, B4GALT7, PSMD13, SLC35B2, ATP6V0B, TSEN34, CHMP6, PRSS23, HSPBP1, CAVIN3,
PLEKHB2, LMAN2, COMTD1, EIF4A3, DNPH1, SHISA5, TSPAN3, PPT2, ST6GALNAC4, ADIPOR1, ATP6V1F, FARSA, CHCHD2, ARF1, HYAL2, FEZ1, GSTT2B, MAP1LC3A, CPNE1, UBTD1, NDUFB10, HOXB2, LRRC17, NOSIP, INPP5K,
BSG, MAF1, CNIH3, ATP6V0D1, RABAC1, COMMD7, YDJC, CD9, BAK1, IDH3B, ACOT7, MRPS34, PIN1, SMIM29, PSMC3, FCGRT, TMEM205, BAD, YIPF3, SCCPDH, SMARCB1, EMC6, PUF60, TAF7, INPP1,
DKK3, UBE2J2, PRMT5, ITM2B, DEDD2, MCAT, PSMC4, EXOSC4, ALKBH6, FASTK, SLC38A5, RBISP2, NXT1, METTL26, PPP4C, NOP10, ARL2, SPNS1, PPP1R14A, ENTPD6, SLC25A1, PYURF, DGCR6L, SNX3, P2RX5,
GALE, DOLK, SNRPD2, JOSD2, DDX28, LYPD1, SARAF, ARMC7, HSPB8, VMA22, OVCA2, PSMC1P1, ABI3, PEBP1, ZNHIT2, ZNF511, TMSB4X, STRAP, PEF1, KTI12, GPAA1, C1QBP, MRPL37, TMEM9B, PAF1,
TMEM147, SPATC1L, FBXL15, UNC119, EDEM2, PPP1CA, TCN2, STK17A, TMX2, GFUS, HCCS, TMEM160, JTB, P4HTM, SMS, COX8A, RP13-52K8.1, AC104532.2, PLD3, PSMA7, EMP3, KDSR, DNAJC4, GHITM, SHISA4,
SLC25A3, MYL6, CTD-2554C21.1, ELOF1, TRABD, FLYWCH2, TMSB10, PFN2, EIF6, CHLSN, CD59, DOLPP1, ISCU, EXOSC5, FAM174C, INKA1, FTSJ1, DDX56, UQCRC1, FADD, RAB10, TIMM23, GALNS, PDIA3, B4GAT1,
CREB3, NRBP1, AAMP, PPP2R1A, DUSP12, DCXR, NDUFS3, GPS1, RCE1, TBC1D10A, KIR2DL1, GGN, TLCD1, ABHD12, NUBP2, TWF2, WDR24, BBLN, ZNF524, CLMB, GSTP1, ACAA1, MRPL12, GTF3A, NUDT14,
UBE2E3, YTHDF1P1, MRPS2, YWHAQP7, MRPL55, ADRM1, DDX49, GSTO1, RPS19BP1, KAT5, DTD1, SLC61A1, TMED1, PDGFRL, RGS19, KRT10, PSMD14, SH3BGRL3, GLRX3, NRGN, FPGS, TRPC4AP, DPM2, CCT7, WNT16

Transcription factor: ZNF174 (zinc finger protein 174)
